Gene set: medullary thyroid carcinoma cell
Species: Homo sapiens
Database: Harmonizome dataset TISSUES Text-mining Tissue Protein Expression Evidence Scores
Description: A cell ot a type of thyroid gland carcinoma that contains amyloid deposits and parafollicular cells and secretes calcitonin. It occurs in both an autosomal dominant form as a component of multiple endocrine neoplasia, types II and III, and in a nonfamilial form. (BRENDA Tissue and Enzyme Source Ontology, BTO_0000184)
Set type: tissue
Association: protein-tissue associations from automated text-mining of biomedical literature
Measurement: association by text-mining

Genes (151):
RET, CALCA, ASCL1, CEACAM4, CHGA, SSTR2, SSTR5, ZHX2, SSTR1, PSPN, KIF15, SST, KIFC1, AKT1, CDK5R1, CASP3, PARP1, GAB1, MAP1LC3B, MTOR, HADHA, MIR183, BMF, NOTCH1, TRAF3,
HES2, TPX2, GAST, ATF1, IFI16, ST13, ARHGAP18, HES6, SDCBP, STARD13, RPS6KB1, BCL2L11, SLC5A5, ESM1, CCK, PTPN13, ATP6V0A1, RPS6, STAT3, MAP3K20, ACTR1B, ARTN, HPGD, CCND1, TNFSF8,
GART, TPCN1, EIF4EBP1, CEACAM6, IL2, HEY2, EGFR, CALCR, CASR, RREB1, CD177, CEACAM1, GDNF, ADAP1, NTS, CEACAM7, CCKBR, PTTG1, KRT20, CILK1, HEY1, CD4, ARF6, LAMA2, CCNB1,
DUSP1, STMN2, MDM2, INSL3, PAM16, S100A13, NRTN, USF2, CALCB, RPIA, MBOAT4, CD58, FGG, UPRT, PAX1, ITPA, PTGS2, TNFSF14, ALOX15, FSTL3, TRAC, CD48, GHRL, SNED1, CST3,
NME1, CD86, BCO1, NAA10, MLNR, SPINK1, RAMP3, CD244, USF1, CEACAM5, PAX9, GFRA1, CD80, PROC, NPB, MBP, HSPA4, RAMP1, FRS2, NPAT, CTLA4, CDR1, GRP, ENO2, TUBA1A,
TCF7, FST, TCF7L2, TRH, CST4, TNF, REL, CHGB, TPH1, GCG, DBH, GRAP2, SERPINE1, GCGR, PCYT1A, PCSK2, PCSK1, NRAS, PAM, MTHFR, ICAM1, OSTC, SYP, MCF2, ENGASE,
NF1
